GO term: pinocytosis
Species: Rattus norvegicus
Database: Gene Ontology annotations
Description: An endocytosis process that results in the uptake of liquid material by cells from their external environment; literally 'cell drinking'. Liquid is enclosed in vesicles, called pinosomes, formed by invagination of the plasma membrane.
Identifier: GO:0006907
Synonyms: fluid-phase endocytosis
Parent terms: is a endocytosis
Child terms with annotated genes: macropinocytosis (8)
Aspect: biological process
Evidence codes: IBA biological aspect of ancestor; IEA electronic annotation; IMP mutant phenotype; ISO sequence orthology; ISS sequence or structural similarity

Genes annotated directly (4):
- Dab2 (DAB adaptor protein 2): acts upstream of or within, ISO
- Ehd4 (EH-domain containing 4): involved in, IMP PMID:12011113
- Ppt1 (palmitoyl-protein thioesterase 1): acts upstream of or within, ISO
- Snx5 (sorting nexin 5): involved in, IEA; ISS; IBA; ISO

Further genes annotated to more specific terms (8):
- Carmil1 (capping protein regulator and myosin 1 linker 1)
- Dnm2 (dynamin 2)
- Dock2 (dedicator of cytokinesis 2)
- Kcnn4 (potassium calcium-activated channel subfamily N member 4)
- Mapkapk2 (MAPK activated protein kinase 2)
- Mapkapk3 (MAPK activated protein kinase 3)
- Pycard (PYD and CARD domain containing)
- Snx33 (sorting nexin 33)
